# ALML

Organism: Caenorhabditis elegans
Source: WormBase anatomy annotations

Anterior lateral microtubule cell, touch receptor

Genes expressed here (113):
- unc-9 (Innexin;Innexin unc-9): WBPaper00034741 | enriched, WBPaper00061340
- mec-2 (Band 7 domain-containing protein;Mechanosensory protein 2): WBPaper00002333; WBPaper00024569 | enriched, WBPaper00061340; WBPaper00065841
- pag-3 (Zinc finger protein GFI1 homolog pag-3): WBPaper00002800 | enriched, WBPaper00061340
- sdn-1 (Syndecan;putative syndecan): WBPaper00051317
- mec-8 (RRM domain-containing protein): WBPaper00005568; WBPaper00057064 | enriched, WBPaper00061340; WBPaper00065841
- max-2 (Serine/threonine-protein kinase max-2;non-specific serine/threonine protein kinase): WBPaper00028729
- mig-10 (Abnormal cell migration protein 10): WBPaper00027185; WBPaper00048760
- mec-10 (Degenerin mec-10): WBPaper00001871; WBPaper00036335 | enriched, WBPaper00061340; WBPaper00065841
- str-33 (G-protein coupled receptor str-33): WBPaper00040224
- unc-51 (Serine/threonine-protein kinase unc-51): WBPaper00059453
- unc-69 (Short coiled-coil protein;Short coiled-coil protein homolog): WBPaper00027646
- pat-6 (Paralyzed arrest at two-fold protein 6): WBPaper00005915
- hlh-14 (Helix-loop-helix protein 14): WBPaper00039776
- egl-3 (Neuroendocrine convertase 2): WBPaper00004977
- gab-1 (Gamma-aminobutyric acid receptor subunit beta): WBPaper00050266; WBPaper00040420 | enriched, WBPaper00061340; WBPaper00065841
- mec-7 (Tubulin beta-1 chain): WBPaper00001570; WBPaper00001829; WBPaper00001881; 2 more | enriched, WBPaper00061340; WBPaper00065841
- nlp-7 (Neuropeptide-like protein 7): WBPaper00035424 | enriched, WBPaper00065841
- mps-1 (MiRP K channel accessory Subunit): WBPaper00005801 | enriched, WBPaper00065841
- egl-2 (Potassium voltage-gated channel protein eag): WBPaper00003771; WBPaper00048760 | enriched, WBPaper00061340
- unc-36 (Voltage-dependent calcium channel unc-36): WBPaper00027747
- mab-21 (Protein male abnormal 21): WBPaper00048760 | enriched, WBPaper00065841
- lin-14 (Protein lin-14): WBPaper00001137; WBPaper00001468; WBPaper00041184
- mec-17 (Alpha-tubulin N-acetyltransferase 1;N-acetyltransferase domain-containing protein): WBPaper00005356 | enriched, WBPaper00061340; WBPaper00065841
- lin-41 (Protein lin-41): WBPaper00042278; WBPaper00061922
- lgc-12 (Ligand-Gated ion Channel): WBPaper00048760 | enriched, WBPaper00061340; WBPaper00065841
- ahr-1 (Aryl hydrocarbon receptor protein 1): WBPaper00055360 | enriched, WBPaper00061340
- C03A3.3 (Metallo-beta-lactamase domain-containing protein): WBPaper00005356 | enriched, WBPaper00061340; WBPaper00065841
- mir-234 (ncRNA): WBPaper00056892
- tiam-1 (DH domain-containing protein): WBPaper00041074 | enriched, WBPaper00061340
- mec-19 (uncharacterized protein): WBPaper00040420 | enriched, WBPaper00061340; WBPaper00065841
- exc-9 (Cysteine-rich protein 1): WBPaper00031650; WBPaper00048760
- tol-1 (TIR domain-containing protein): WBPaper00004692 | enriched, WBPaper00061340
- mig-2 (Ras-related C3 botulinum toxin substrate 1;Signal recognition particle protein): WBPaper00002878; WBPaper00048760
- degt-1 (Acid-sensing ion channel 1): WBPaper00036335
- lgc-37 (Ligand-Gated ion Channel): WBPaper00050266; WBPaper00040420 | enriched, WBPaper00065841
- acp-2 (ACid Phosphatase family): WBPaper00041802 | enriched, WBPaper00065841
- egl-21 (Carboxypeptidase E): WBPaper00005776 | enriched, WBPaper00061340
- goa-1 (Guanine nucleotide-binding protein G(o) subunit alpha): WBPaper00002141
- catp-8 (putative manganese-transporting ATPase catp-8): WBPaper00061583
- mbl-1 (Muscleblind-like protein): WBPaper00057064; WBPaper00065972 | enriched, WBPaper00061340
- pkc-1 (Protein kinase C;Protein kinase C-like 1B): WBPaper00001919
- unc-7 (Innexin;Innexin unc-7): WBPaper00059213
- zag-1 (Zinc finger E-box-binding homeobox protein zag-1): WBPaper00055360; WBPaper00060123 | enriched, WBPaper00061340
- cam-1 (Tyrosine-protein kinase receptor cam-1): WBPaper00003653; WBPaper00003851
- riok-1 (Serine/threonine-protein kinase RIO1): WBPaper00045385
- eat-4 (Major facilitator superfamily (MFS) profile domain-containing protein;putative vesicular glutamate transporter eat-4): WBPaper00003349; WBPaper00044482; WBPaper00060815 | enriched, WBPaper00065841
- nssp-76 (Activin_recp domain-containing protein): WBPaper00005356 | enriched, WBPaper00061340; WBPaper00065841
- alr-1 (Homeobox ARX homolog alr-1): WBPaper00026656; WBPaper00038207; WBPaper00048760; 1 more | enriched, WBPaper00061340; WBPaper00065841
- aex-6 (small monomeric GTPase): WBPaper00046959
- pdfr-1 (Calcitonin receptor-like protein 1): WBPaper00031656; WBPaper00041718; WBPaper00060815 | enriched, WBPaper00061340
- zyg-8 (Serine/threonine-protein kinase zyg-8): WBPaper00041513
- pat-2 (Integrin alpha pat-2): WBPaper00045249
- kqt-3 (Potassium voltage-gated channel subfamily KQT member 1): WBPaper00025059 | enriched, WBPaper00061340
- unc-32 (V-type proton ATPase 116 kDa subunit a 1): WBPaper00004601
- dop-1 (Dopamine receptor 1): WBPaper00006180 | enriched, WBPaper00061340 | uncertain, WBPaper00006389
- unc-62 (Homeobox protein unc-62): WBPaper00048777; WBPaper00060123 | enriched, WBPaper00061340
- ceh-14 (LIM/homeobox protein ceh-14): WBPaper00042307
- rpm-1 (E3 ubiquitin-protein ligase rpm-1): WBPaper00031651
- klp-20 (Kinesin-like protein klp-20): WBPaper00065085
- crml-1 (CARMIL pleckstrin homology domain-containing protein): WBPaper00032941; WBPaper00038444
- ari-1.1 (E3 ubiquitin-protein ligase ari-1.1): WBPaper00027075; WBPaper00048760
- inx-7 (Innexin;Innexin-7): WBPaper00034741
- cct-2 (T-complex protein 1 subunit beta): WBPaper00005356 | enriched, WBPaper00061340
- hmbx-1 (Homeobox-containing protein 1): WBPaper00060123 | enriched, WBPaper00065841
- txdc-9 (Thioredoxin domain-containing protein 9): WBPaper00046308 | enriched, WBPaper00061340
- tba-1 (Tubulin alpha chain): WBPaper00002176; WBPaper00002275 | enriched, WBPaper00061340
- egl-46 (Transcription factor egl-46): uncertain, WBPaper00004624
- daf-5 (Ski protein homolog): uncertain, WBPaper00006425
- frpr-12 (G-protein coupled receptors family 1 profile domain-containing protein): WBPaper00062108 | enriched, WBPaper00065841
- kvs-4 (BTB domain-containing protein;putative voltage-gated potassium channel subunit kvs-4): WBPaper00049107 | enriched, WBPaper00065841
- poml-1 (PON (paraoxonase) and MEC-6 Like): WBPaper00048760 | enriched, WBPaper00061340; WBPaper00065841
- deg-3 (Acetylcholine receptor subunit alpha-type deg-3): WBPaper00002167 | enriched, WBPaper00065841
- nlp-69 (Neuropeptide-Like Protein): WBPaper00040420 | enriched, WBPaper00061340; WBPaper00065841
- mir-84 (ncRNA): WBPaper00042278
- ddl-2 (WASH complex subunit homolog 1): uncertain, WBPaper00040689
- nefr-1 (Protein kinase domain-containing protein): WBPaper00058719
- let-7 (ncRNA): WBPaper00042278
- mfb-1 (F-box domain-containing protein): WBPaper00046423
- coel-1 (Tubulin-specific chaperone cofactor E-like protein): WBPaper00044287 | enriched, WBPaper00061340
- daf-1 (Cell surface receptor daf-1): WBPaper00004282
- ncs-7 (EF-hand domain-containing protein): WBPaper00040420 | enriched, WBPaper00061340; WBPaper00065841
- nid-1 (Nidogen): WBPaper00003979 | enriched, WBPaper00065841
- lin-4 (ncRNA): WBPaper00041184
- srh-130 (Serpentine Receptor, class H): WBPaper00053510
- dyn-1 (Dynamin): WBPaper00003275; WBPaper00048760
- tyra-2 (Tyramine receptor tyra-2): WBPaper00026606; WBPaper00048760
- elp-1 (Echinoderm microtubule-associated protein-like elp-1;HELP domain-containing protein): WBPaper00032363 | enriched, WBPaper00061340; WBPaper00065841
- mec-3 (Mechanosensory protein 3): WBPaper00001237; WBPaper00048777; WBPaper00060123; 1 more | enriched, WBPaper00061340; WBPaper00065841
- mec-4 (Degenerin mec-4): WBPaper00002471; WBPaper00003265; WBPaper00059213 | enriched, WBPaper00061340; WBPaper00065841
- mec-6 (Mechanosensory abnormality protein 6): WBPaper00005591 | enriched, WBPaper00061340
- sax-7 (Fibronectin type-III domain-containing protein;Neuroglian)
- svh-5 (ETS domain-containing protein;Ets-domain protein): WBPaper00004512 | enriched, WBPaper00061340
- acr-23 (Acetylcholine receptor monepantel-1;Betaine receptor acr-23): WBPaper00044443
- cct-4 (T-complex protein 1 subunit delta): WBPaper00005356 | enriched, WBPaper00061340
- glr-8 (Ionotropic glutamate receptor L-glutamate and glycine-binding domain-containing protein): WBPaper00004567; WBPaper00060815 | enriched, WBPaper00061340
- kqt-1 (Potassium voltage-gated channel subfamily KQT member 5): WBPaper00025059 | enriched, WBPaper00061340; WBPaper00065841
- flp-20 (FMRF-Like Peptide): WBPaper00024197; WBPaper00060815 | enriched, WBPaper00061340; WBPaper00065841
- ceh-20 (Homeobox protein ceh-20): WBPaper00025016; WBPaper00048777; WBPaper00060123
- chdp-1 (Calponin homology domain-containing protein): WBPaper00049835 | enriched, WBPaper00061340
- sad-1 (Serine/threonine kinase SAD-1): WBPaper00057064 | enriched, WBPaper00061340
- pat-4 (Integrin-linked protein kinase homolog pat-4): WBPaper00005261
- fbl-1 (Fibulin-1): WBPaper00026765
- ceh-13 (Homeobox protein ceh-13): WBPaper00048760; WBPaper00048777
- srv-27 (G-protein coupled receptors family 1 profile domain-containing protein): WBPaper00053510
- rhgf-2 (DH domain-containing protein): WBPaper00040835 | enriched, WBPaper00061340
- mir-241 (ncRNA): WBPaper00042278; WBPaper00048760
- ptl-1 (Microtubule-associated protein): WBPaper00002601; WBPaper00032203 | enriched, WBPaper00065841
- mtd-1 (Protein mtd-1): WBPaper00005559 | enriched, WBPaper00061340; WBPaper00065841
- unc-97 (LIM domain-containing protein unc-97): WBPaper00003361 | enriched, WBPaper00061340
- dsh-1 (DiSHevelled related): WBPaper00048681
- unc-86 (Transcription factor unc-86): WBPaper00001357; WBPaper00060123; WBPaper00060815 | enriched, WBPaper00061340; WBPaper00065841
- lgc-55 (Ligand-Gated ion Channel): WBPaper00034683 | enriched, WBPaper00065841
- unc-73 (CRAL-TRIO domain-containing protein;DH domain-containing protein;Rho guanine nucleotide exchange factor 26;Triple functional domain protein): WBPaper00003027

Genes expressed here: WBPaper00048760 (4):
dgn-1, elpc-1, nipi-3, sam-10

Genes expressed here: WBPaper00060123 (15):
- ceh-58 (Homeobox domain-containing protein)
- ceh-88 (Homeobox domain-containing protein)
- ceh-48 (One cut domain family member)
- ceh-74 (Homeobox domain-containing protein)
- ceh-18 (Homeobox protein ceh-18;POU domain protein)
- ceh-39 (Homeobox protein ceh-39)
- ceh-41 (Homeobox domain-containing protein)
- ceh-30 (Homeobox protein ceh-30)
- ceh-82 (Homeobox domain-containing protein)
- vab-3 (Paired box protein 6 homolog)
- ceh-38 (Homeobox protein ceh-38;One cut domain family member)
- ceh-44 (Homeobox protein cut-like ceh-44)
- ceh-100 (Homeobox domain-containing protein)
- ceh-21 (Homeobox protein ceh-21)
- ceh-89 (Homeodomain-only protein)

Genes expressed here: enriched, WBPaper00061340 (392):
abu-4, acdh-6, acp-5, acr-12, acr-24, ada-2, adbp-1, AH9.6, arc-1, arr-1, arrd-18, asah-1, attf-4, B0024.4, B0280.7, B0310.6, B0457.4, B0507.9, bug-1, C01F1.6, C02B8.12, C03H5.6, C05D11.1, C05D9.7, C05G5.3,
C06E7.4, C08G9.1, C09E9.1, C14A11.5, C14H10.3, C15C8.5, C17B7.9, C23F12.3, C24A3.2, C24A8.5, C30F8.3, C30G12.4, C35C5.10, C46C11.3, C46C2.6, C50E3.6, C50F4.6, C54E10.6, C54G4.5, C56C10.9, calf-1, cank-26, casy-1, ccch-1, ccdc-149,
cct-1, cct-5, cct-6, cct-7, cct-8, cdka-1, ceh-28, cest-32, cest-6, chil-16, chp-1, chs-1, cin-4, clc-27, clec-47, clec-60, clip-1, cnnm-2, cnt-1, cog-1, col-149, col-180, col-90, col-92, ctsa-1.1,
cutl-17, cutl-18, cutl-26, cwn-2, cyn-9, cysl-3, D1044.7, D2005.3, D2005.6, D2007.2, daf-25, dlc-5, dlgr-1, dma-1, dos-1, dpy-30, DY3.8, E02A10.3, E03H12.9, ebp-2, efn-4, eri-1, eva-1, F07C3.9, F08G12.5,
F09D12.2, F09G8.5, F13D11.4, F13E9.11, F14D7.8, F14H3.4, F15G9.1, F15G9.2, F15G9.5, F16C3.1, F21D12.3, F25F2.1, F29A7.4, F30A10.3, F30F8.5, F32D1.3, F33A8.7, F35G2.3, F38B2.4, F38B6.6, F38B7.3, F38G1.3, F39B2.3, F41C3.7, F43C11.11,
F43G9.13, F44E2.10, F45E12.6, F46C5.2, F49C5.3, F52E10.4, F52G3.1, F53B1.3, F53C11.5, F54D11.3, F54F12.2, F54H12.8, F54H5.2, F54H5.3, F55C10.5, F56F10.2, F57A10.2, F57B7.2, F58B4.2, F58E2.5, F59E12.6, F59F5.5, F59G1.4, far-1, fat-1,
fbxa-167, fbxa-210, fbxa-80, fbxb-76, fbxb-98, fbxc-48, fbxc-58, fhod-1, flp-27, fpn-1.2, frm-1, frm-4, frpr-13, frpr-6, gcsh-1, gcy-33, gcy-34, gcy-35, gcy-37, gldi-10, glr-7, gly-5, gpap-1, gpc-2, gpla-1,
H01G02.3, H20E11.3, him-19, hinf-1, his-37, his-38, his-41, his-45, his-72, hmg-11, hosl-1, hot-9, hpo-13, hrdl-1, hsf-1, hsp-12.6, hsp-16.2, hsp-16.41, hsp-70, idpc-7, idpp-12, idpp-6, ift-43, iglr-3, inx-1,
irk-1, jip-1, jkk-1, K05B2.2, K06A5.3, K06B4.4, K07A1.6, K07A12.8, K07D4.4, K07F5.12, K07F5.8, K09C8.9, K09H11.6, kdin-1, klc-2, kmo-1, lea-1, lfi-1, lgc-31, lgc-52, lin-5, lntl-1, lst-5, lst-6, M01H9.4,
magu-3, marc-4, marc-5, math-49, max-1, mcu-1, mec-15, mes-2, mrps-14, msra-1, nac-3, nape-1, ncs-2, ncx-4, ndx-1, nekl-3, nex-1, nfki-1, nhr-175, nhr-207, nlf-1, nlp-10, nlp-119, nlp-43, nlp-48,
nmtn-1, npr-12, npr-3, nrde-2, nspb-11, nssp-41, nssp-60, oma-1, ora-1, par-5, pde-4, pes-1, pfd-4, pfd-5, pgp-10, pkd-2, plp-1, plp-2, pqn-2, pqn-25, pqn-71, prkl-1, prx-3, ptp-3, pugs-3,
pup-2, R02D5.1, R02F2.1, R03G8.3, R04B3.2, R05C11.4, R05D7.3, R08F11.1, R09E10.6, R09H10.5, R11D1.2, rab-6.1, rabi-1, rbf-1, ric-19, ric-4, rtcb-1, sbt-1, sdz-24, sel-8, sms-2, snn-1, soem-1, sqv-7, sra-11,
srb-5, srh-18, srh-246, srlf-4, srn-1, sru-27, sru-40, srv-25, srv-26, srxa-19, srz-59, sshk-1, ssp-28, ssp-9, ssq-1, ssq-2, T01G1.2, T04C12.9, T04F8.9, T10B5.4, T11F8.1, T14B4.8, T14B4.9, T19D12.6, T21B4.15,
T23C6.4, T24F1.4, T25B2.3, T28D9.1, taf-3, tbca-1, tbcb-1, tent-5, tin-13, tpan-1, trh-1, tsp-20, tsp-8, twk-29, twk-35, uev-1, uggt-2, ugt-50, ugt-52, unc-103, unc-13, unc-18, unc-2, unc-46, unc-53,
unc-64, unc-71, unc-76, vab-1, vamp-8, W02C12.2, W07E6.5, W08F4.12, W08F4.3, wrk-1, Y32F6A.4, Y34D9A.8, Y42H9AR.5, Y44A6B.3, Y44A6C.1, Y44A6C.2, Y47A7.2, Y47D3A.20, Y47H9B.2, Y52D5A.2, Y54G11A.19, Y54G2A.26, Y57G11C.22, Y5H2A.4, Y62H9A.14,
Y67D8C.22, Y6B3B.7, Y73F8A.5, Y92H12BR.2, ZC190.5, ZC21.10, ZC239.15, ZC8.6, ZC84.7, zhp-4, zim-1, ZK265.7, ZK666.14, ZK666.8, ZK721.3, znf-598, zyx-1

Genes expressed here: enriched, WBPaper00061340; WBPaper00065841 (57):
F15G9.6 nlp-50 R12B2.8 sre-4 C28H8.5 col-115 C50D2.2 C25B8.8 unc-24 ZC487.1 ser-6 mec-12 gly-12 F36G3.1 Y51H4A.1 B0507.3 klp-7 atic-1 F45E10.2 F42A9.9 F49E12.10 gnrr-5 cpin-1 ddr-1 F32B5.2
mec-18 cmk-1 znf-474 nssp-65 E01G6.2 nssp-83 F20D6.8 nssp-3 sro-1 col-44 F01D5.8 sup-12 F53F4.4 mec-14 C04F12.7 mec-9 Y32G9B.1 T10G3.8 lgc-40 Y54G11A.1 T05B9.2 glb-3 cls-3 cpna-4 edc-3
ptr-5 ipp-5 C52B9.10 Y44A6D.7 ZK353.10 mec-1 twk-10

Genes expressed here: enriched, WBPaper00065841 (109):
cdkl-1, lips-1, glb-11, sre-45, ZK154.1, sul-2, C06E2.1, npr-5, ncs-5, cla-1, H09F14.1, col-89, cdd-1, Y116F11A.6, str-204, snt-6, slc-17.5, mlck-1, ensh-1, chaf-1, deg-1, C09E7.6, M03E7.1, attf-6, Y43F8C.23,
pup-3, Y37E11AL.1, F07C3.3, ugt-59, T20B3.14, F13D12.10, F21C10.3, fbxb-80, C02B8.3, lite-1, dmsr-5, C16D9.5, col-163, C24A3.4, nssp-38, twk-28, cpx-2, F56A11.4, dgk-5, F36H9.7, kola-1, C35D10.12, T26H10.2, trf-2, C08G5.3,
dyc-1, nlp-55, vab-19, F31A3.3, Y48G10A.6, fbxb-78, txt-13, W05G11.8, glb-27, W02B8.1, C16B8.5, des-2, fmil-1, lgc-39, dmsr-7, unc-58, F13H6.5, cal-1, C25A6.1, T13C2.7, C03A3.9, cca-1, K04A8.2, nssp-2, nssp-28,
T10G3.1, F46G11.4, T10H10.2, ilkp-1, F46B6.2, lurp-1, dop-4, Y37E11AL.15, T26H5.8, linc-167, T03F7.5, folt-3, octr-1, Y71F9AL.6, C08G5.6, abt-2, C06E4.2, ltd-1, nssp-89, snt-2, F19C7.8, C53D6.5, linc-19, pifk-1B, ssr-2,
D1022.15, C35A11.4, ZK688.1, fut-1, Y43F8C.24, ZK353.4, F40H6.2, F46F2.5, nssp-7

Identifier: WBbt:0003954
Parent terms: is a ALM; is a embryonic cell
